Organism: Mus musculus
Source: Enrichr library MGI Mammalian Phenotype Level 4 2024
Set type: genes associated with a phenotype
Resource: http://www.informatics.jax.org/

Genes (34):
Ackr3, Actn4, Adam19, Baiap2, Cirsr, Cited2, Col4a2, Cybb, Dnah5, Epha3, Fn1, Gja5, Hand2, Hhex, Ift25, Ift27, Invs, Jup, MORC2, Myl7, Nf1, Npat, Nrg1, Pitx2, Rpgrip1l,
Rxra, Senp2, Sh3pxd2a, Shc1, Slc20a2, Smad7, Smarcd3, Sox7, Tgfb2

Gene set: Abnormal Atrioventricular Cushion Morphology MP:0000297
